Organism: Homo sapiens
Source: Harmonizome dataset HuGE Navigator Gene-Phenotype Associations
Set type: phenotype
Association: gene-phenotype associations by automated GWAS curation
Measurement: genetic association by text-mining

Genes (16):
NID1 XRCC3 HLA-DRB4 GNAQ GNA11 MC1R HLA-DRB1 BRAF PLA2G6 KIT MITF IRF4 TERT OCA2 NRAS MTAP

Set: Nevus, Pigmented
